regulation of bone mineralization
Bos taurus, Gene Ontology annotations

Any process that modulates the frequency, rate or extent of bone mineralization.

Identifier: GO:0030500
Parent terms: is a regulation of ossification; is a regulation of biomineral tissue development
Regulates: regulates bone mineralization
Child terms with annotated genes: positive regulation of bone mineralization (23); negative regulation of bone mineralization (6)
Aspect: biological process
Evidence codes: IBA biological aspect of ancestor; IEA electronic annotation; ISS sequence or structural similarity

Genes annotated directly (3):
- BMP2K (BMP2 inducible kinase): involved in, IBA
- S1PR1 (sphingosine-1-phosphate receptor 1): involved in, ISS; IEA
- ENPP1 (ectonucleotide pyrophosphatase/phosphodiesterase 1): involved in, IBA

Genes annotated directly: involved in, IEA (10):
ANKH, BGLAP, CYP27B1, DDR2, ECM1, MGP, NBR1, SGMS2, STATH, TWIST1

Further genes annotated to more specific terms (29):
ACTN3, AHSG, ALOX5, BMP4, BMP6, BMP7, BMPR1B, BMPR2, FBN2, FGF23, FZD9, GPM6B, GREM1, ISG15, KL, LTF, MEF2C, NELL1, OSR1, PKDCC, PTH, PTK2B, PTN, RFLNB, SLC20A2,
SLC8A1, SRGN, TFAP2A, WNT4
